Corneal diameter increased
Homo sapiens, Enrichr library DisGeNET

Set type: genes associated with a disease
Resource: https://www.disgenet.org

Genes (16):
COL11A1, FBN1, FGFR2, FKRP, FKTN, GNPTAB, KIFBP, LARGE1, LTBP2, PIK3R1, PITX2, POMGNT1, POMT1, POMT2, TEK, TINF2
